Organism: Arabidopsis thaliana
Source: Gene Ontology annotations
Aspect: biological process
Evidence codes: IEP expression pattern; IMP mutant phenotype; NAS non-traceable author statement; TAS traceable author statement

Genes annotated directly (9):
- AGO7 (Argonaute family protein): acts upstream of or within, TAS PMID:14521841
- PXMT1 (S-adenosyl-L-methionine-dependent methyltransferases superfamily protein): involved in, IEP PMID:21602291; IEP PMID:26768601; IEP PMID:28401908
- AGO1 (Stabilizer of iron transporter SufD / Polynucleotidyl transferase): acts upstream of or within, IEP PMID:15131082; IMP PMID:15131082
- AGO2 (Argonaute family protein): involved in, IMP PMID:40000658
- CSD2 (copper/zinc superoxide dismutase 2): involved in, IEP PMID:16861386
- CSD1 (copper/zinc superoxide dismutase 1): involved in, IEP PMID:16861386
- ABH1 (ARM repeat superfamily protein): involved in, NAS PMID:19632182
- CBP20 (CAP-binding protein 20): involved in, NAS PMID:19632182
- HWS (Galactose oxidase/kelch repeat superfamily protein): acts upstream of or within, IMP PMID:29114080

Complexes and other annotated entities (1):
- Nuclear cap-binding complex: involved in, NAS PMID:19632182

Further genes annotated to more specific terms (5):
DCL1, HEN1, HYL1, SGS3, SUO

GO term: miRNA-mediated post-transcriptional gene silencing
A post-transcriptional gene silencing pathway in which regulatory microRNAs (miRNAs) elicit silencing of specific target genes. miRNAs are endogenous 21-24 nucleotide small RNAs processed from stem-loop RNA precursors (pre-miRNAs). Once incorporated into a RNA-induced silencing complex (RISC), miRNAs can downregulate protein production by either of two posttranscriptional mechanisms: endonucleolytic cleavage of the RNA (often mRNA) or mRNA translational repression, usually accompanied by poly-A tail shortening and subsequent degradation of the mRNA. miRNAs are present in all the animals and in plants, whereas siRNAs are present in lower animals and in plants.
Identifier: GO:0035195
Synonyms: gene silencing by microRNA; gene silencing by miRNA; microRNA-mediated gene silencing
Parent terms: is a regulatory ncRNA-mediated post-transcriptional gene silencing
Child terms with annotated genes: miRNA-mediated gene silencing by inhibition of translation (4); miRNA-mediated gene silencing by mRNA destabilization (3)
